NAFCILLIN SODIUM
Homo sapiens, DSigDB

Evidence: PubChem bioassay activity

Targets (1):
- GLS (glutaminase): Potency 3.9811 uM
